Set: INO80-type complex (GO:0097346)
Species: Drosophila melanogaster
Database: FlyEnrichr library GO Cellular Component 2018
Set type: genes annotated to a Gene Ontology cellular component

Genes (13):
- Act5C (Actin 5C)
- Arp5 (Actin-related protein 5)
- Arp8 (Actin-related protein 8)
- CG11970 (uncharacterized protein)
- CG12659 (uncharacterized protein)
- CG18004 (uncharacterized protein)
- CG31917 (uncharacterized protein)
- CG32202 (uncharacterized protein)
- dom (domino)
- Ino80 (INO80 complex subunit)
- pho (pleiohomeotic)
- pont (pontin)
- rept (reptin)
